GSTT2 (Homo sapiens): relations recorded in curated interaction databases

GSTT2 interacts with CFTR (IntAct) [PMID 35156780]; THEM4 (IntAct) [PMID 28514442].